Gene set: PMC10299809-Table1.XLSX-down-ENSEMBL ID
Species: Homo sapiens
Database: Enrichr library Rummagene signatures
Study: PMC10299809
Set type: gene sets mined from supplementary tables of open-access papers
Resource: https://rummagene.com/

Labelled down (902):
GIMAP8, PODXL, BCKDK, PNKP, ID1, NDP, SLC44A2, KIFC2, DUT, FRAT2, UBA7, SPACDR, MVB12A, PTH1R, LFNG, TSC2, TEDC1, ARMC5, AMY1B, DNAJC25, ALDH16A1, TNFSF12, SLC4A11, MMRN2, AMY1C,
THOC6, VILL, PLAT, HOPX, NME2, ESAM, SLCO4A1, SMAD6, MTARC2, COL23A1, SHROOM1, DYSF, GP6, TMEM11, PNPLA2, ELMO3, SIVA1, ADCY4, SEPTIN5, SGF29, SETD6, OAF, SYNE3, CARD10, RAD9A,
CTTNBP2, EHMT2, FLOT2, PALM, LTBP4, DUSP4, AMBRA1, DOK3, CRTAC1, KCNC4, CIDEA, GRK2, C4B, SAMD10, TNFSF12-TNFSF13, EGFL7, THRA, ST6GALNAC3, TMEM255B, RFNG, WASH3P, JTB, SMTN, IPO4, DPP7,
POLD1, DPP4, SLC25A10, FOXC1, ANXA2R, CHTF18, LMO4, CHST7, NDRG1, KHK, SLC37A4, COL4A6, PLEC, YJEFN3, NOTCH4, FBRSL1, PYCARD, NPDC1, TCIRG1, DNASE1L3, AMDHD2, MT1X, CALML4, RANBP1, MSRA,
CSF3, C1QTNF6, PRSS3P2, NUBP2, UNC13D, SNX21, FDXR, SH3PXD2A, CYYR1, PHKA2, PRSS2, ISOC2, LBHD1, MGAT5B, METTL25B, HS3ST1, ATG16L2, ABCG2, CYBC1, ARHGAP20, CDC42EP5, DDX11L8, CBARP, RAB26, RNF125,
MYZAP, C1QTNF5, MRC2, AGAP3, CDA, PDGFRB, DNLZ, HSPBP1, NPR3, RPUSD1, RNF144A, PAQR8, NEIL1, SLC27A3, L3MBTL1, SPSB3, ATG9B, LY6G5B, TRIM7, IL3RA, SLC43A1, TMEM150A, TRIM28, LRP5, CBS,
MYG1, SLC35E4, HNRNPA1, TBC1D8, SOCS3, CCDC3, ATP5F1D, NHERF2, CCDC68, MST1, RCBTB2, FABP5, HIF3A, RAC3, PPM1F, ENKD1, USP13, CPNE1, PKN3, EPN1, POSTN, CEP72, TBC1D30, TONSL, ZNF853,
ADSS2, EFNB1, ADAM15, WDR18, DAP, PEMT, TNFRSF14, CAPN15, UQCC3, NLGN2, COL17A1, INHBB, FGFR1, FAM156B, EPHB6, TSPAN11, HID1, FKBPL, CCL15, GIMAP1, EDEM2, PLEK2, ATF5, PLEKHA7, TGFB1,
SERPIND1, HMGA1, BCAR1, NR1H3, MYO9B, RNH1, COL18A1, TNFRSF25, LDLRAD2, ELFN1, ADAMTS4, GFPT2, VPS51, MGLL, B3GNT7, CABIN1, TEK, EPS8L2, LAMA5, CTXN1, NAT8B, TMCO6, POLR2M, PROB1, KLF2,
FAM107A, KIF26A, RPGR, KLHDC3, RAPGEFL1, CNPY3, ADHFE1, RFX1, TCN2, NXPH3, CROT, SFRP1, TIGD5, UBAP1L, TIMP3, NOC4L, DOC2B, TEPSIN, PDLIM4, LMNA, RASIP1, GBA2, LRFN4, CDK10, EFHD2,
SEMA3F, FLT3LG, TMEM273, FABP5P3, FLT4, GPER1, PRKAR1B, RPH3AL, PYURF, ZBTB12, GALNT6, LRP4, HYAL2, CAPN11, NME2P1, ARHGEF1, EFNB3, ICA1, DOCK1, MAP4K2, RASSF4, GALNT3, WASH6P, EIF3C, RASSF7,
CROCC, MOB2, NDUFS7, TMTC4, HMGN1, WASH2P, ACE, BMERB1, SLX1B, SUV39H1, EHMT1, SCLY, PSMB8, WDR24, RABL6, RFTN2, D2HGDH, MIIP, DLL1, SH2D3C, WDR35, VWCE, ZCCHC24, TCF25, JDP2,
REX1BD, ORAI3, PKNOX2, PIM3, ABI3, PLEKHF1, MYLK4, UBALD1, ANK1, CXXC5, TMEM204, TAFAZZIN, SLCO2A1, NME1-NME2, JMJD7-PLA2G4B, C4A, CTDSPL, ARHGAP27, CKB, KRT15, MAN1C1, NRM, SETBP1, HSPA12B, PRSS3,
FES, NTSR1, FOXM1, CDC25B, SERPINB6, SOX18, CORO7, WASHC1, MAMDC4, MIGA2, MALSU1, CCM2L, ASAP3, CAVIN3, ISYNA1, LIMS2, DLG4, HDAC6, PI16, GIMAP5, MACROD1, PLCB3, ETV5, TARDBP, HSPB1,
SLC2A3, MIB2, SF3A2, LY75-CD302, IFITM2, SPAAR, SORBS3, PNPLA6, SGSM1, NFATC1, GSDMD, STARD3, GAS2L1, KCND1, CASKIN2, CDRT4, CLDN7, NTHL1, FRAT1, TCAP, ZNF524, NRGN, ABCA7, CPNE5, SHISA5,
FOXP4, TPST2, KLHL3, PTDSS2, MMP17, BMPER, TBKBP1, SPEG, CPXM1, PRXL2B, SOX12, IL15RA, NPR1, WSB1, KCNAB2, BDH1, ENDOD1, UBTD1, BATF2, AK5, AMY1A, PMP22, TINAGL1, PLCD3, ZFP36L2,
AP1G2, SH3GLB2, CYFIP2, TRIL, NOVA2, MAP2K6, MASP2, PLEKHH3, ST6GALNAC4, CLEC3B, BRAT1, PPP2R3B, GDF3, RWDD1, STEAP2, TSPAN12, CD38, CLEC11A, FAM110D, SLAIN1, FAXDC2, MINDY4, HCFC1R1, BCAM, TSNAXIP1,
S1PR4, ARHGAP4, PPP1R16A, ACOT11, SPATA20, PRR5L, GIPC3, ATP2A3, JPH3, FAM78A, EHBP1L1, MT2A, DLL4, HAPLN3, TFAP4, EXOC3L1, CPT1B, LMTK1, WSCD1, RAB4B, CDK3, MKNK2, ZSCAN18, PITPNC1, DNAH1,
MFNG, IGF2, LRRC45, OSBPL7, FBLN2, GGT5, HIP1R, RBP1, PLVAP, MAP3K3, MBD3, GIGYF1, HNRNPA1L2, CORO1B, RPS6KA4, GRB14, STC1, GTPBP6, SDC1, ASGR1, ABTB1, STEAP1B, SEMA6A, ITLN2, TESK1,
EML3, TRAPPC9, WASH4P, FBXO39, CRACR2B, CRIP2, SDCBP2, INPP5D, ACOT8, CISD3, TMEM163, HSF4, CPM, ADAMTS10, PIGQ, B4GALNT4, SSBP4, PFKP, MLLT6, SLC12A9, SPPL2B, GAL, THEM6, CHST11, KCTD15,
TFPI2, RHOT2, SLC49A3, GALK1, SCN1B, FAM167B, GNGT2, MSMP, NT5C, PGGHG, GSTO1, SEPTIN4, HOXB8, HACD1, PIGZ, PIH1D1, SLC2A14, KATNB1, PROCR, CCDC85B, KIF19, EHD2, SCRN2, KANK3, SLX1A,
RHOF, TMC6, CD36, OSBP2, PDE2A, HAUS4, BRICD5, DDX12P, PDK4, AMY2A, GPR146, POLM, SGSM2, PLPP2, CLSTN3, ARHGEF6, ABCD1, HSPB6, HLX, ACD, CES4A, ALDH1A2, SMAGP, HOXD4, FCHO1,
AGA, PIF1, SELL, ATG4B, TWF2, CPT1C, RASGRP2, MDK, CYP26B1, SMOX, RHOBTB2, SIX5, SOX13, IL17RC, PDE1A, RAVER1, AMY2B, SERGEF, NRN1, INSR, EDA, SNCAIP, LRRC75B, RAPGEF3, HNRNPA1L3,
ITPR3, SIGIRR, HYPK, GIMAP7, IFFO1, TMCO4, TRPV4, MYO7A, ATP8A1, PIK3C2B, DGKZ, RIN1, KAT2A, SESN3, GJA4, ITGB4, GCOM1, AVIL, ULK3, GALT, ELMOD1, TSHZ1, LDB2, MZT2A, SORBS1,
COL13A1, H2AX, DIPK1B, SCAND1, ELK3, PPP1R13B, NRROS, SCARF1, GRAMD1B, SYT17, PLXNB3, NBEAL2, CLU, NPRL3, PTCHD4, HRCT1, GLYCTK, DPY30, MLKL, SDSL, STARD8, SELENOO, SLC75A1, NAXE, PRUNE2,
IGFBP4, TFEB, SAMD5, ZNF358, CCL23, NAPRT, ELK1, MED16, MLIP, PTPN13, PLPP3, MYO15B, CHCHD10, GNL1, NME3, FUT8, DPM3, TLE2, TSC22D3, CLEC10A, NAT8, CENPB, PPP1R12C, RGL2, VSIG2,
GMFG, HSD3B7, TRAPPC14, AGFG2, NACC2, TEAD4, KRT19, TMEM88, BTBD2, RAB38, COL27A1, CIDEB, PPP6R1, SIPA1, SARS2, PGP, PRSS1, ZNF219, ARHGEF17, TMEM171, FRY, S100A10, CLIP3, TELO2, PRRT2,
RHPN1, RTN4RL1, KLHL17, EVA1B, FAM156A, SERPINB1, LRCH4, STEAP1, TAF1C, LY6G5C, COX7A1, HEXD, TSPAN18, LRRC32, NOS3, PAXX, BAHCC1, CCRL2, DNAJC25-GNG10, ZNF205, OGDH, PLAC9, HMOX1, SNRNP70, MVP,
RAMP2, TAF6L, CARD19, CCDC188, RALB, GLDC, HSD17B14, EEFSEC, ELN, NR1D1, TSPAN7, SH3RF2, QTRT1, IRS2, KCNN3, TMCC3, CAPN5, MZT2B, IL33, SCN5A, GCNT2, NAGS, ITLN1, TNS2, MMP28,
SLC46A3, ENTPD1, VPS9D1, GSDMC, PAOX, BCKDHA, CLDN5, GATA3, WDR90, TRAPPC12, AMT, MALL, KLK6, NDOR1, GDPD5, ANAPC2, MUTYH, CPTP, CEP131, ACSL5, EGFL8, ZNF76, HMG20B, CALHM2, THAP11,
STAB2, LPIN3, NES, TUBGCP6, GJA5, PRICKLE2, LYVE1, SEC31B, ARL2, COL6A2, ADAMTSL1, ADAMTS13, TCF15, TNFRSF1B, AQP1, P2RY2, FBXL14, YPEL3, GPR162, TOP1MT, ADAMTS9, HDAC10, AHRR, PRR14, GABBR2,
PARP10, FERMT3, RPTOR, ASPHD2, DDIT4, HPDL, GCKR, OXLD1, FBXW5, CLDN15, SPNS2, OBSL1, GSE1, DDX11, MST1L, SHKBP1, SEPTIN6, TMEM37, PCGF2, FNDC4, FAM174C, HOXB5, CHKB, H1-10, SDR39U1,
SHC2, GPAT3, MFAP2, LRRC75A, IGFBP6, RABEP2, SLC19A1, TCEA2, HES1, TBCD, PPP1R14A, CLEC14A, ARHGEF19, ALDH4A1, MIF, PSRC1, UCP2, PLA2G4B, RUSC1, PRR5, SHANK3, ZNF395, ITGA3, BRD9, MAP3K12,
TGM2, PARD6A, TECPR1, CORO6, FAM229A, PKN1, ANO8, AKR1B1, GPR37, ACP5, MDFI, ANGPTL2, CCDC22, LY75, AGER, PIEZO1, RGS11, IER3, DENND1A, KLF15, NHSL2, TBC1D2, ETV4, TMEM161A, ADGRA2,
MATN2, SSC5D, IFITM3, FCGRT, VLDLR, PILRB, SCARA3, MFRP, TESK2, NOTCH3, SRL, LTB4R, TMEM86B, BSCL2, ANKZF1, SMYD2, LPCAT4, DHH, PALD1, DUS3L, FAM193B, ZNF185, C4B_2, CLDN10, EIF3CL,
NUP188, ANPEP, RHEBL1, PIDD1, VAMP5, HTRA3, MEGF6, ASB13, SRPX, ADGRG1, ZGPAT, MADD, SNED1, ACCS, SH3BP2, CHID1, VASH1, IGFBP1, AGPAT4, APOE, ZNF467, GDPD3, USHBP1, BIN1, PLAAT3,
MRAP2, VSIR
